hsa-miR-454-3p
Homo sapiens, ENCORI (starBase), predicted sites supported by Argonaute CLIP-seq

Targets (2218):
AAK1, ABCA1, ABCC5, ABCD3, ABCE1, ABCF2, ABHD10, ABHD12, ABHD17B, ABHD2, ABHD3, ABI2, ABL1, ABL2, ABLIM1, ABRAXAS2, AC004922.1, AC010463.1, AC012213.5, AC018809.3, AC027644.4, AC068946.2, AC118553.2, AC124312.1, AC132217.2,
AC136475.9, ACADSB, ACBD3, ACBD5, ACSL1, ACSL3, ACSL4, ACTL6A, ACVR1, ACVR2B, ADAM23, ADAM9, ADAR, ADARB1, ADCY1, ADCY2, ADCY9, ADGRB3, ADGRF5, ADGRL1, ADIPOR2, ADNP2, ADPRH, ADRA2A, AFAP1L1,
AFF1, AFF4, AFG3L2, AGAP1, AGFG1, AGO1, AGO4, AGPAT3, AGRN, AHDC1, AHR, AHRR, AIDA, AJUBA, AK2, AK4, AKAP1, AKAP11, AKAP9, AKIRIN2, AKTIP, AL033529.1, AL035461.3, AL049844.1, AL121758.1,
AL135905.2, AL136295.5, AL358113.1, AL451062.2, AL591806.2, ALCAM, ALDH1A2, ALDH3A2, ALG13, ALKBH5, ALPP, AMER1, AMMECR1, AMOTL1, AMOTL2, AMPD3, ANAPC15, ANGEL2, ANKFY1, ANKIB1, ANKLE2, ANKRD12, ANKRD13C, ANKRD28, ANKRD29,
ANKRD52, ANKRD54, ANO6, ANTXR2, ANXA4, AP1G1, AP1S3, AP3M1, AP4E1, APCDD1, APH1A, APMAP, APPL1, AQP1, AR, ARAP2, ARCN1, ARF4, ARHGAP1, ARHGAP12, ARHGAP17, ARHGAP24, ARHGAP31, ARHGAP35, ARHGAP42,
ARHGAP5, ARHGEF12, ARHGEF17, ARHGEF26, ARID3A, ARID4A, ARID4B, ARIH1, ARK2C, ARK2N, ARL1, ARL13B, ARL4A, ARL6IP1, ARL8B, ARLN, ARMC5, ARMH3, ARPC1A, ARPC5L, ARPP19, ARRB1, ARRDC3, ASAP1, ASB1,
ASB6, ASF1A, ASH1L, ASIC1, ASPH, ASXL2, ATAD2B, ATG101, ATG14, ATG16L1, ATG2A, ATG2B, ATG4D, ATG9A, ATL3, ATM, ATMIN, ATP11A, ATP11B, ATP13A3, ATP2A2, ATP2B1, ATP2B2, ATP2C1, ATP5MJ,
ATP5PB, ATP6AP2, ATP6V0A1, ATP6V0B, ATP6V0D1, ATP6V0E1, ATP6V1B2, ATP6V1C1, ATP6V1D, ATP8A1, ATRAID, ATRN, ATXN2, ATXN7L1, AXL, AZIN1, B2M, B3GAT3, B4GALT2, B4GALT5, B4GALT6, BABAM1, BACE1, BAG3, BAG5,
BAHD1, BAK1, BAMBI, BASP1, BAZ2A, BBS7, BBX, BCAP29, BCAS1, BCCIP, BCL11A, BCL2L11, BCL2L13, BCL2L2, BCL2L2-PABPN1, BCL7A, BCL9L, BDKRB2, BECN1, BEND4, BEX3, BHLHE40, BHLHE41, BICD2, BIRC5,
BIRC6, BLCAP, BMP6, BMPR2, BNC2, BRD1, BRD10, BRK1, BRMS1L, BROX, BRWD1, BRWD3, BTBD10, BTBD3, BTBD7, BTF3L4, BTG1, BTG3, BTN2A2, BUB3, BUD23, C11orf24, C12orf75, C12orf76, C19orf12,
C19orf53, C1GALT1, C1orf116, C1orf198, C1S, C2orf68, C3orf38, C5, C5orf24, C6orf62, CA12, CAAP1, CABLES1, CACUL1, CADM1, CADM2, CALD1, CALM1, CALM2, CALU, CAMK2D, CAMK2N1, CAMK2N2, CAMSAP2, CAMTA1,
CAND1, CANX, CAP1, CAPRIN1, CAPRIN2, CAPZB, CARHSP1, CASP8, CAV2, CAVIN1, CBFB, CBX1, CBX6, CBX7, CBY1, CC2D1B, CCDC126, CCDC137, CCDC3, CCDC32, CCDC6, CCDC71L, CCDC88A, CCN1, CCNA2,
CCND2, CCND3, CCNG2, CCNI, CCNY, CCP110, CCSAP, CCT6A, CD151, CD276, CD2AP, CD302, CD44, CD47, CD69, CD93, CDAN1, CDC14A, CDC37L1, CDC42, CDC42BPB, CDC42EP4, CDC42SE2, CDC50A, CDC73,
CDCA7L, CDH13, CDK19, CDK2, CDK2AP2, CDK5R1, CDK6, CDK8, CDKN1A, CDS1, CDV3, CDYL, CEBPG, CELF2, CELSR2, CEMIP, CEMIP2, CENPQ, CENPX, CEP120, CEP164, CEP350, CEP44, CEP55, CEP57,
CEP97, CERCAM, CERS6, CFL2, CGGBP1, CHD1, CHD5, CHD7, CHD9, CHDH, CHERP, CHIC1, CHML, CHMP1B, CHMP3, CHMP7, CHRAC1, CHRM2, CHTOP, CHUK, CHURC1, CIAO1, CIP2A, CIT, CKAP2,
CLCN3, CLCN5, CLCN6, CLDN1, CLDN12, CLDND1, CLIC4, CLIP1, CLIP4, CLN6, CLOCK, CLSTN3, CLTC, CLU, CLUH, CMKLR1, CMPK1, CMTM3, CMTM6, CMTR1, CMYA5, CNIH1, CNIH4, CNN3, CNNM3,
CNOT1, CNOT12, CNOT2, CNOT4, CNOT6, CNOT6L, CNOT7, CNPY3, CNR1, CNTNAP2, COG5, COL18A1, COL4A1, COL4A2, COL6A1, COLGALT1, COMMD6, COQ9, CORO1A, COTL1, COX10, COX18, COX20, COX5B, COX7A2L,
CPA4, CPD, CPEB2, CPEB3, CPEB4, CPOX, CPPED1, CPS1, CPSF6, CR2, CRAMP1, CREB1, CREB3L2, CREB5, CREBZF, CRELD1, CRIM1, CRKL, CRLS1, CRTC3, CRY1, CRY2, CRYBG3, CSDE1, CSF1,
CSGALNACT1, CSGALNACT2, CSK, CSNK1A1, CSNK1G1, CSNK2A1, CSRNP1, CSRNP3, CSTB, CTDSP1, CTDSPL, CTSA, CTSB, CUL3, CUL5, CUX1, CX3CL1, CXCL12, CXCL6, CYB561, CYB561A3, CYB561D2, CYB5R4, CYBRD1, CYLD,
CYTH1, CYTH3, CZIB, DAAM1, DAB2, DAD1, DAPK1, DARS1, DAZAP2, DCAF10, DCAF8, DCBLD2, DCP1A, DCP2, DCTN4, DCUN1D1, DCUN1D3, DCUN1D4, DDI2, DDN, DDX17, DDX3X, DDX3Y, DDX46, DDX5,
DDX54, DDX6, DEDD, DEF8, DEK, DENND10, DENND4C, DENND6A, DEPDC1, DEPP1, DFFA, DGCR2, DGKE, DGKH, DHDDS, DICER1, DIP2B, DIPK2A, DKC1, DKK1, DLC1, DLD, DLG2, DLG5, DMKN,
DMPK, DMRT3, DMRTA2, DNAJB12, DNAJB9, DNAJC24, DNAJC3, DNAJC5, DNM1L, DNM2, DNM3, DOCK3, DOCK6, DORIP1, DPP3, DPP8, DPPA4, DPYSL2, DRAM1, DSC2, DSEL, DSN1, DST, DSTYK, DUS4L-BCAP29,
DUSP3, DUT, DYNC1LI2, DYNLL2, DYRK1A, DYRK1B, DYRK2, DZIP1, E2F1, E2F3, E2F7, EDC4, EDEM1, EDN1, EDNRA, EEIG1, EFCAB14, EFNA4, EFNB1, EFNB2, EFR3A, EGLN3, EGR3, EHD4, EIF1B,
EIF2AK1, EIF2AK2, EIF2AK3, EIF2AK4, EIF4A2, EIF4E2, EIF4G2, EIF4G3, EIF4H, EIF5, EIF5A2, ELAPOR2, ELF1, ELK3, ELL2, ELMO1, EMG1, EMSY, ENAH, ENDOD1, ENG, ENPP4, ENPP5, ENSA, ENTPD5,
EOGT, EP300, EP400, EPAS1, EPB41L1, EPB41L2, EPB41L3, EPB41L5, EPC1, EPC2, EPDR1, EPG5, EPHA4, EPHA7, EPHB4, EPS15, ERAP1, ERBB3, ERBIN, ERC1, ERCC6, EREG, ERF, ERGIC1, ERLIN1,
ERMP1, ERP44, ERRFI1, ESR1, ETHE1, ETNK1, ETS1, ETV1, ETV3, ETV5, EXOC5, EYA3, EZH1, F11R, F3, FADS1, FADS2, FAF2, FAM110C, FAM114A1, FAM120A, FAM135A, FAM13A, FAM13B, FAM169A,
FAM216A, FAM219A, FAM222A, FAM222B, FAM234A, FAM43A, FAM81A, FANCA, FANCL, FANCM, FASTK, FASTKD4, FAT3, FAXC, FBN1, FBXL5, FBXO10, FBXO28, FBXO31, FBXO45, FBXO9, FCHO2, FEM1B, FERMT2, FGF2,
FHIP2A, FHIP2B, FICD, FILIP1L, FIRRM, FJX1, FKBP9, FKTN, FLOT2, FMNL3, FMR1, FN1, FNBP1, FNBP1L, FNBP4, FOSL1, FOSL2, FOXA1, FOXD1, FOXF1, FOXF2, FOXJ3, FOXK2, FOXP1, FOXQ1,
FOXRED2, FRMD6, FRS2, FRY, FRZB, FSCN1, FUCA2, FUT9, FXN, FXR1, FYCO1, FYN, FZD3, FZD4, FZD5, FZD6, G0S2, G3BP1, G3BP2, G6PD, GAB1, GABRA1, GADD45A, GADD45B, GALC,
GALNT13, GALNT4, GAN, GAP43, GAPVD1, GAREM1, GAS1, GASK1B, GATAD1, GATAD2B, GATD1, GBF1, GBP3, GCC2, GDA, GFAP, GFRA1, GGA1, GGA2, GID8, GIT2, GLA, GLE1, GLIPR2, GLRA3,
GLRX5, GMEB1, GMFB, GNAQ, GNB5, GNL3L, GNPNAT1, GNPTAB, GNS, GOLM1, GOLT1B, GOPC, GORASP1, GORASP2, GPAM, GPATCH2, GPATCH8, GPCPD1, GPER1, GPR107, GPR137C, GPR155, GPR161, GPR176, GPR180,
GPRC5A, GPRC5B, GPT2, GRAMD1A, GRB10, GRHL1, GRIN2A, GRK2, GRK3, GRSF1, GSE1, GTF3C4, GTPBP10, GUCY1A1, H6PD, HABP4, HACD2, HACD3, HADHA, HADHB, HAUS6, HBP1, HBS1L, HCCS, HCFC2,
HCN2, HCN3, HDAC4, HDDC2, HDGF, HEATR5A, HECA, HECTD1, HEG1, HES1, HEY2, HHEX, HIF1A, HIF1AN, HIP1, HIP1R, HIPK3, HIVEP2, HK2, HLA-B, HLF, HMBOX1, HMCES, HMGA2, HMGB3,
HNRNPUL1, HOMER1, HOXA1, HOXA3, HOXA5, HOXA6, HOXB3, HOXC11, HOXC8, HOXD1, HPGD, HPRT1, HSD17B11, HSP90AA1, HSP90B1, HSPA13, HSPA8, HTATIP2, HYCC2, IBA57, ICMT, ICOSLG, IER3IP1, IER5L, IFIT5,
IFITM1, IFNAR1, IFNAR2, IFRD2, IGDCC3, IGF1, IGF2, IGF2BP1, IGF2R, IGFBP5, IKBIP, IKBKB, IKZF2, IKZF5, IL1RAP, IL6ST, ILF3, IMPACT, IMPDH1, INHBA, INHBB, INO80, INPP4A, INSIG1, INTS6L,
IPO8, IPO9, IQSEC2, IRAK2, IRF1, IRF2BP2, IRF2BPL, IRF8, IRX4, ISCA1, ITCH, ITGA11, ITGA3, ITGA4, ITGA5, ITGA6, ITGB8, ITPA, ITPK1, ITPKB, ITPR1, ITPRID2, ITPRIPL2, ITSN1, ITSN2,
JADE1, JAG2, JAK1, JAKMIP1, JARID2, JCAD, JMY, JPT2, JTB, KAT6A, KAT7, KATNAL1, KATNBL1, KAZN, KBTBD2, KBTBD6, KBTBD8, KCNA1, KCNC2, KCNJ10, KCTD10, KCTD15, KCTD20, KDM1B, KDM2A,
KDM3A, KDM5B, KDM6B, KHDRBS1, KIAA0319L, KIAA1191, KIAA1217, KIAA1549, KIF13A, KIF14, KIF16B, KIF1A, KIF1B, KIF23, KIF3A, KIF5A, KIF5C, KIT, KLC2, KLF10, KLF11, KLF13, KLF3, KLF4, KLF6,
KLF7, KLHL18, KLHL2, KLHL20, KLHL21, KLHL28, KLHL3, KLHL5, KLLN, KMT2A, KMT2B, KMT2C, KMT2D, KMT2E, KNL1, KPNA1, LAMB2, LAMC1, LAMP1, LAMP2, LAMP3, LAPTM4A, LARP1, LARP1B, LARP4,
LARP4B, LARS1, LASP1, LBR, LCLAT1, LCOR, LCORL, LCP1, LDAF1, LDB3, LDLR, LDLRAD3, LDOC1, LEFTY1, LEPROTL1, LGALSL, LIG4, LIMA1, LIMCH1, LIMK1, LIN7B, LIPA, LIPG, LLGL1, LMBR1,
LMLN, LMTK2, LNPEP, LNX2, LONP2, LONRF1, LONRF2, LONRF3, LPGAT1, LPIN1, LPP, LRCH1, LRIG1, LRP1, LRP12, LRP6, LRP8, LRPAP1, LRPPRC, LRRC41, LRRC57, LRRC58, LRRK2, LSM14A, LSM14B,
LTAP1, LTBP1, LTBP2, LTBP4, LTO1, LYPLA1, LYRM2, LYRM7, LYSMD2, LYSMD3, LZIC, M6PR, MAB21L1, MACIR, MAF, MAF1, MAFB, MAFF, MAFG, MAGOHB, MAK16, MALT1, MAML1, MAML3, MAN1C1,
MANBAL, MAP1B, MAP2K1, MAP3K1, MAP3K12, MAP3K14, MAP3K2, MAP3K20, MAP3K21, MAP3K3, MAP3K5, MAP3K9, MAP4, MAP4K4, MAP4K5, MAP7, MAPK1, MAPK11, MAPK6, MAPK8IP3, MAPRE1, MAPRE3, MARCHF7, MARF1, MARK3,
MASTL, MAT2B, MATCAP2, MB21D2, MBD2, MBD4, MBNL1, MBNL3, MCC, MCM7, MCPH1, MDFIC, MDM4, MECP2, MED13L, MED14, MED15, MED6, MED7, MED9, MEF2A, MEMO1, MET, METTL14, MEX3D,
MFF, MFSD8, MGA, MGAT4A, MGRN1, MICAL2, MID1, MID1IP1, MIDN, MIEF1, MIER1, MIER3, MIGA1, MIGA2, MIMS1, MINDY2, MIOS, MKLN1, MKRN1, MKRN3, MLEC, MLLT1, MLLT10, MLLT6, MLXIP,
MMD, MMGT1, MMP14, MMP15, MNT, MOB3A, MPDU1, MPDZ, MPHOSPH9, MPPED2, MPRIP, MREG, MRPS25, MS4A1, MSANTD4, MSMO1, MSTO1, MTA2, MTCL1, MTF1, MTFR1, MTHFR, MTMR1, MTMR10, MTMR12,
MTMR4, MTMR6, MTMR9, MTPN, MTRFR, MTSS2, MTURN, MTX3, MVK, MXD1, MXI1, MYADM, MYB, MYBL1, MYH10, MYLIP, MYNN, MYO10, MYO5A, MYT1L, N4BP2L2, NAA30, NAA40, NAA50, NAB1,
NABP1, NACC2, NAGA, NAGK, NAP1L1, NAT14, NAV2, NBL1, NCAM1, NCAPD2, NCEH1, NCKAP5, NCKIPSD, NCLN, NCOA1, NCOA2, NCOA3, NDEL1, NDST1, NDUFAF3, NDUFS1, NECTIN1, NEDD4L, NEGR1, NETO2,
NF2, NFAT5, NFATC2IP, NFE2L1, NFIA, NFIB, NFIC, NFIX, NFYC, NIBAN1, NID1, NIN, NIPA1, NKAPD1, NKIRAS1, NKX3-2, NME7, NMI, NNT, NOG, NOL10, NOTCH1, NOVA2, NPAS2, NPAT,
NPEPL1, NPHP3, NPLOC4, NPNT, NPTN, NPTX1, NPY1R, NR2C2, NR2C2AP, NR3C1, NRARP, NRBF2, NRBP1, NREP, NRP1, NRP2, NSD2, NSD3, NSG1, NSL1, NT5C2, NT5DC3, NT5E, NTN4, NUCKS1,
NUDT10, NUDT8, NUFIP2, NUP50, NUP58, NUS1, NXF1, NXPE3, OAS3, OCRL, OGA, OGT, OLR1, ONECUT2, ORAI1, ORMDL1, OSBP, OSBPL10, OSBPL11, OSBPL1A, OSR2, OSTF1, OTUD1, OTUD3, OTUD4,
OTUD5, P3H1, PABPN1, PACS1, PAFAH1B1, PAFAH1B2, PAFAH1B3, PAGR1, PAICS, PALM, PALS1, PAN3, PANK2, PANK3, PANX1, PAPOLA, PAQR8, PARD3, PARD6B, PARP1, PARP2, PARVA, PATL1, PAX6, PBK,
PBXIP1, PCDHA1, PCDHA10, PCDHA11, PCDHA12, PCDHA13, PCDHA2, PCDHA3, PCDHA4, PCDHA5, PCDHA6, PCDHA7, PCDHA8, PCDHA9, PCDHAC1, PCDHAC2, PCGF5, PCLAF, PCMTD1, PCNX1, PCNX3, PCYOX1, PDCD10, PDCD1LG2, PDCD6-AHRR,
PDE2A, PDE4B, PDE4D, PDE4DIP, PDGFB, PDGFRA, PDIA3, PDIK1L, PDK1, PDK4, PDLIM1, PDLIM5, PDRG1, PDS5A, PDSS2, PDZD11, PDZD8, PEA15, PEAK1, PECAM1, PELI1, PER1, PEX26, PEX5L, PFKFB3,
PFN2, PGAP1, PGAP6, PGM2L1, PGM5, PGP, PGRMC1, PHACTR2, PHACTR4, PHAF1, PHAX, PHB1, PHC3, PHF12, PHF14, PHF20, PHF23, PHF3, PHLDB2, PHLPP2, PHTF2, PI4K2B, PI4KA, PICALM, PIGA,
PIGK, PIGS, PIGY, PIK3CA, PIK3CB, PIK3R1, PIK3R3, PIKFYVE, PIP4P1, PITPNA, PKD2, PKDCC, PKIA, PKMYT1, PLCB1, PLCL2, PLEKHA3, PLEKHB2, PLEKHF2, PLEKHH1, PLLP, PLPBP, PLSCR3, PLSCR4, PLXDC2,
PLXNA2, PLXND1, PML, PNKD, PNMA1, PNPLA6, PNPO, PNRC1, PNRC2, POC1B-GALNT4, PODXL, POFUT1, POGZ, POLDIP3, POLE4, POLQ, POLR1F, POLR3H, POP7, POU3F2, PPARG, PPHLN1, PPIB, PPIG, PPM1L,
PPP1CB, PPP1R12A, PPP1R12B, PPP1R14A, PPP1R14C, PPP1R15B, PPP1R16A, PPP1R16B, PPP1R21, PPP1R3B, PPP1R8, PPP1R9A, PPP2CA, PPP2R1B, PPP2R3A, PPP2R5E, PPP3CA, PPP6R1, PPP6R2, PPP6R3, PRAG1, PRELID3B, PREX1, PRKAA1, PRKAA2,
PRKACB, PRKAG2, PRKAR1A, PRKCB, PRKD3, PRNP, PROX1, PRR14L, PRR15, PRRG4, PRUNE2, PSAP, PSD, PSEN1, PSMC4, PSMD12, PSMD9, PSME4, PSMF1, PSMG1, PTEN, PTGES3, PTGFRN, PTP4A1, PTPN1,
PTPN14, PTPN2, PTPN4, PTPN9, PTPRA, PTPRD, PTPRG, PTPRT, PUDP, PUF60, PURB, PXDN, PXK, PXYLP1, PYURF, QDPR, QKI, QSER1, R3HDM1, R3HDM4, RAB10, RAB11FIP2, RAB11FIP4, RAB11FIP5, RAB12,
RAB14, RAB1B, RAB21, RAB30, RAB31, RAB34, RAB3GAP1, RAB40C, RAB5A, RAB5B, RAB8A, RAB8B, RABGAP1, RABGEF1, RAC2, RACGAP1, RALB, RALGPS2, RALY, RAN, RANBP6, RAP1A, RAP2C, RAPGEF2, RAPGEF5,
RARB, RASA1, RASD1, RASGEF1A, RASGRF2, RASL11B, RASSF3, RASSF5, RAVER2, RB1, RBAK, RBBP6, RBBP8, RBFOX2, RBM17, RBM20, RBM24, RBM25, RBM47, RBMX, RBSN, RC3H2, RCC2, RCCD1, RCOR1,
RDH11, RDX, RECK, RELCH, RER1, REXO1, RFWD3, RFX3, RFX7, RGMA, RHOA, RHOB, RHOT1, RHOT2, RIC8A, RIMS4, RLIM, RMDN3, RMND5A, RNF103-CHMP3, RNF11, RNF128, RNF141, RNF145, RNF150,
RNF152, RNF213, RNF217, RNF24, RNF31, RNF38, RNF41, RNPEPL1, RO60, ROBO1, ROCK2, ROGDI, RORB, RORC, RPA2, RPN1, RPRD1A, RPRD1B, RPRD2, RPS6KA2, RPS6KA5, RRAGD, RREB1, RRP1B, RSBN1L,
RSRP1, RTCA, RTKN, RTL6, RTL8A, RTN1, RTN2, RTN3, RTN4, RUBCN, RUFY2, RUNDC1, RUNX1, RUNX1T1, RUNX3, RXRA, RXYLT1, S1PR1, SACK1D, SACM1L, SACS, SALL4, SAMD10, SAMD8, SAMTOR,
SAR1B, SASH1, SAT1, SATB1, SATB2, SBF2, SBNO1, SC5D, SCAF11, SCAMP2, SCAMP5, SCAP, SCARA3, SCCPDH, SCML2, SCN1A, SCN1B, SCO1, SCP2, SDC4, SDHAF2, SEC11A, SEC16A, SEC22A, SEC23B,
SEC23IP, SECISBP2L, SEL1L, SEL1L3, SELENOF, SELENOI, SELENOT, SEMA4B, SEMA7A, SEPTIN2, SEPTIN9, SERBP1, SERINC3, SERPINE1, SERTAD2, SESN2, SESN3, SESTD1, SETD5, SETD7, SFMBT1, SFXN5, SGK3, SGMS1, SGTB,
SH2B3, SH3BGRL2, SH3BP5, SH3PXD2A, SH3RF1, SHANK2, SHE, SHOC2, SHTN1, SIGMAR1, SIK1, SIKE1, SIN3A, SIPA1L2, SIRT7, SIX4, SKA2, SKI, SKIDA1, SKP1, SLAIN1, SLAIN2, SLBP, SLC11A2, SLC12A2,
SLC12A7, SLC16A10, SLC16A14, SLC16A9, SLC17A7, SLC1A2, SLC1A4, SLC22A5, SLC24A3, SLC25A12, SLC25A23, SLC25A32, SLC25A36, SLC25A44, SLC25A46, SLC29A2, SLC2A1, SLC2A3, SLC2A4RG, SLC30A10, SLC35D1, SLC35F1, SLC36A1, SLC38A1, SLC38A2,
SLC39A10, SLC40A1, SLC41A1, SLC41A3, SLC43A2, SLC44A1, SLC46A1, SLC4A7, SLC5A3, SLC60A2, SLC6A6, SLC6A8, SLC71A1, SLC7A1, SLC7A11, SLC7A2, SLC7A5, SLC8A1, SLC9A2, SLF2, SLMAP, SLTM, SLX9, SMAD2, SMAD4,
SMAD5, SMAD7, SMARCAD1, SMARCD2, SMCR8, SMG1, SMIM13, SMOC1, SMOC2, SMS, SMURF1, SMURF2, SMYD2, SNAPIN, SNCA, SNIP1, SNPH, SNRPD1, SNTB1, SNTB2, SNX10, SNX16, SNX19, SNX22, SNX5,
SNX6, SOBP, SOCS5, SOCS6, SOD2, SON, SOS2, SOWAHC, SOX4, SOX5, SP1, SPAG9, SPARCL1, SPART, SPATA2, SPECC1L, SPHK2, SPIN1, SPIN4, SPIRE1, SPN, SPOCK1, SPOPL, SPRY4, SPTBN1,
SPTSSB, SPTY2D1, SRF, SRP54, SRPK1, SRPK2, SRPX, SRSF11, SRSF2, SRSF3, SRSF7, SRSF8, SRXN1, SSH2, SSU72, ST3GAL3, ST3GAL6, STAG1, STARD10, STARD13, STARD7, STAT3, STAU1, STC1, STC2,
STIM2, STIMATE, STK11, STK17B, STK35, STK38, STK38L, STK4, STOM, STON2, STT3B, STX12, STX16, STX16-NPEPL1, STX3, STX4, STX6, STX7, STYX, SUB1, SUDS3, SUGP2, SULF1, SUMF1, SUMF2,
SUMO2, SUN2, SURF4, SV2B, SVIL, SWSAP1, SYAP1, SYBU, SYDE1, SYN2, SYNJ1, SYNM, SYT1, SYT13, SYT16, SYT4, SZRD1, TACC1, TAF5L, TAGLN2, TANC1, TANC2, TAOK1, TAX1BP1, TBC1D13,
TBC1D14, TBC1D2B, TBC1D8, TBC1D9, TBCEL, TBL1X, TBL1XR1, TBPL1, TBX19, TBX3, TCEA1, TCF4, TCF7L1, TCIM, TEAD1, TEK, TENM3, TENT2, TENT5A, TENT5B, TENT5C, TERF2, TES, TET3, TEX2,
TEX261, TFAP2C, TFB1M, TFDP2, TGFB1I1, TGFBR1, TGFBR2, TGFBRAP1, TGIF1, TGIF2, TGOLN2, THAP1, THOP1, THRA, THSD4, THUMPD3, TIGAR, TIGD5, TIMM23, TIMP2, TJP2, TLCD4, TLR7, TM2D2, TMBIM1,
TMBIM6, TMCC1, TMED10, TMED7, TMEM109, TMEM127, TMEM151B, TMEM167B, TMEM168, TMEM170A, TMEM170B, TMEM183A, TMEM245, TMEM250, TMEM254, TMEM256-PLSCR3, TMEM47, TMEM50A, TMEM50B, TMEM54, TMEM63B, TMEM64, TMEM87B, TMEM9, TMEM9B,
TMF1, TMOD2, TMOD3, TMPPE, TMSB10, TMSB4X, TNFRSF10B, TNFRSF10D, TNFRSF19, TNFRSF21, TNFRSF8, TNFSF10, TNFSF11, TNIP2, TNKS, TNKS2, TNNT2, TNPO1, TNRC6A, TNRC6B, TNRC6C, TOB1, TOB2, TOGARAM1, TOLLIP,
TOM1L1, TOM1L2, TOMM70, TOPORS, TP53INP1, TP53RK, TPP1, TPRG1L, TRAK1, TRAK2, TRAM1, TRAPPC10, TRAPPC4, TRERF1, TRIB1, TRIM11, TRIM2, TRIM23, TRIM24, TRIM3, TRIM37, TRIM4, TRIM59, TRIO, TRIOBP,
TRIP10, TRPC3, TSC1, TSC22D1, TSG101, TSHZ1, TSKU, TSPAN12, TSPAN3, TSPAN9, TSPYL2, TTC14, TTL, TTLL12, TTYH3, TUBB4A, TUBB4B, TUBB6, TUBE1, TUBGCP4, TUBGCP5, TULP4, TVP23B, TWF1, TXNDC9,
TXNIP, TYMS, TYW1, TYW1B, U2SURP, UBAP2L, UBB, UBC, UBE2D1, UBE2D2, UBE2D3, UBE2G2, UBE2I, UBE2K, UBE2Q2, UBE2W, UBE3B, UBE3C, UBE4A, UBN2, UBQLN1, UBR1, UBR5, UBR7, UBXN2A,
UBXN2B, UEVLD, UGCG, UGGT1, UGT8, UHMK1, ULK2, UNC119B, UNC45B, UQCRB, USB1, USF3, USP10, USP13, USP2, USP28, USP3, USP31, USP32, USP33, USP37, USP38, USP47, USP48, USP6,
USP9X, VAMP1, VAMP3, VAMP4, VANGL1, VAV2, VCF1, VCP, VCPIP1, VCPKMT, VGLL4, VHL, VLDLR, VMP1, VOPP1, VPS13C, VPS13D, VPS37A, VPS37B, VPS37C, VTI1B, WAC, WASL, WBP4, WDFY3,
WDR1, WDR20, WDR33, WDR36, WDR47, WDR59, WDR82, WEE1, WIPF2, WNK1, WNK3, WRN, WRNIP1, WSB1, XPO4, XPO7, XRN1, XTBD1, XXYLT1, YES1, YIPF4, YIPF5, YME1L1, YTHDF2, YWHAB,
YWHAG, YWHAH, YY1, ZBED4, ZBTB16, ZBTB18, ZBTB20, ZBTB33, ZBTB35, ZBTB37, ZBTB38, ZBTB4, ZBTB41, ZBTB47, ZBTB5, ZBTB7A, ZBTB7B, ZBTB8A, ZC3H12C, ZC3H14, ZC3HAV1L, ZCCHC14, ZCCHC2, ZCCHC24, ZDHHC1,
ZDHHC2, ZDHHC23, ZDHHC6, ZDHHC7, ZDHHC9, ZEB1, ZEB2, ZFAND5, ZFHX3, ZFP91, ZFPM2, ZFYVE26, ZFYVE9, ZHX1, ZHX2, ZIC5, ZMAT3, ZNF107, ZNF12, ZNF134, ZNF148, ZNF2, ZNF202, ZNF217, ZNF236,
ZNF24, ZNF25, ZNF250, ZNF264, ZNF274, ZNF275, ZNF282, ZNF3, ZNF317, ZNF337, ZNF33B, ZNF367, ZNF417, ZNF445, ZNF451, ZNF507, ZNF512B, ZNF526, ZNF529, ZNF543, ZNF567, ZNF587, ZNF594, ZNF622, ZNF652,
ZNF678, ZNF696, ZNF704, ZNF711, ZNF714, ZNF717, ZNF721, ZNF747, ZNF791, ZNF800, ZNF827, ZNFX1, ZNHIT1, ZNHIT6, ZNRF3, ZSCAN25, ZSWIM6, ZYG11B
